Organism: Homo sapiens
Source: GenCC gene-disease validity submissions

Genes (3):
- IHH (Indian hedgehog signaling molecule): definitive (autosomal dominant, Ambry Genetics); strong (autosomal dominant, Labcorp Genetics (formerly Invitae)) PMID:10465785 PMID:11455389; supportive (autosomal dominant, Orphanet) PMID:11455389; definitive (autosomal dominant, G2P) PMID:11455389 PMID:12384778; 1 more
- BMPR1B: supportive (autosomal dominant, Orphanet) PMID:25758993
- GDF5 (growth differentiation factor 5): supportive (autosomal dominant, Orphanet) PMID:20683927

Disease: brachydactyly type A1
Identifier: MONDO:0007215
